# negative regulation of endothelial cell differentiation (GO:0045602)

Organism: Homo sapiens
Source: miEAA, GO Annotations indirect mature

microRNAs (47):
- hsa-miR-539-5p
- hsa-miR-591
- hsa-miR-6867-5p
- hsa-miR-4455
- hsa-miR-130b-3p
- hsa-miR-3149
- hsa-miR-629-5p
- hsa-miR-409-3p
- hsa-miR-183-5p
- hsa-miR-2052
- hsa-miR-484
- hsa-miR-33b-5p
- hsa-miR-205-5p
- hsa-miR-6818-5p
- hsa-miR-101-3p
- hsa-miR-19b-1-5p
- hsa-miR-19a-5p
- hsa-miR-1236-3p
- hsa-miR-10b-5p
- hsa-miR-655-3p
- hsa-miR-147a
- hsa-miR-96-5p
- hsa-miR-200a-3p
- hsa-miR-144-3p
- hsa-miR-200b-3p
- hsa-miR-200c-3p
- hsa-miR-429
- hsa-miR-223-3p
- hsa-miR-181c-5p
- hsa-miR-26b-5p
- hsa-miR-19b-2-5p
- hsa-miR-34c-5p
- hsa-miR-574-5p
- hsa-miR-455-3p
- hsa-miR-142-5p
- hsa-miR-23b-3p
- hsa-miR-335-5p
- hsa-miR-141-3p
- hsa-miR-652-3p
- hsa-miR-150-5p
- hsa-miR-18a-3p
- hsa-miR-5010-3p
- hsa-miR-133a-3p
- hsa-miR-590-3p
- hsa-miR-203a-3p
- hsa-miR-2113
- hsa-miR-494-3p
